GO term: positive regulation of mitotic cytokinesis
Species: Candida dubliniensis CD36
Database: Gene Ontology annotations
Description: Any process that activates or increases the frequency, rate or extent of mitotic cytokinesis.
Identifier: GO:1903490
Synonyms: positive regulation of cytokinesis after mitosis; up regulation of cytokinesis after mitosis; up regulation of mitotic cytokinesis; up-regulation of cytokinesis after mitosis; up-regulation of mitotic cytokinesis; upregulation of cytokinesis after mitosis
Parent terms: is a positive regulation of cytokinesis; is a regulation of mitotic cytokinesis
Regulates: positively regulates mitotic cytokinesis
Child terms with annotated genes: positive regulation of mitotic cytokinetic process (10)
Aspect: biological process
Evidence codes: IEA electronic annotation

Genes annotated directly (2):
- CDC14 (phosphoprotein phosphatase): acts upstream of or within, IEA
- CDC5 (polo kinase): acts upstream of or within, IEA

Further genes annotated to more specific terms (9):
CNA1, CDC24, CDC15, RGD1, TEM1, MOB1, DBF2, CD36_87040, RHO1
